GO term: COPII-coated vesicle budding
Species: Danio rerio
Database: Gene Ontology annotations
Description: The evagination of an endoplasmic reticulum membrane, resulting in formation of a COPII-coated vesicle.
Identifier: GO:0090114
Parent terms: is a vesicle budding from membrane; part of endoplasmic reticulum to Golgi vesicle-mediated transport
Child terms with annotated genes: COPII vesicle coat assembly (2); COPII-coated vesicle cargo loading (6)
Aspect: biological process
Evidence codes: IEA electronic annotation

Genes annotated directly (2):
- sec23a (Sec23 homolog A, coat complex II component): involved in, IEA
- sec23b (SEC23 homolog B, coat complex II component): involved in, IEA

Further genes annotated to more specific terms (6):
sec31a, klhl12, pef1, si:dkey-9k7.3, sec24d, sec24a
